acetylglucosaminyltransferase activity
Saccharomyces cerevisiae S288C, Gene Ontology annotations

Catalysis of the transfer of an N-acetylglucosaminyl residue from UDP-N-acetyl-glucosamine to a sugar.

Identifier: GO:0008375
Synonyms: GlcNAc transferase activity
Parent terms: is a UDP-glycosyltransferase activity; is a hexosyltransferase activity
Child terms with annotated genes: chitin synthase activity (3); N-acetylglucosaminyldiphosphodolichol N-acetylglucosaminyltransferase activity (2); phosphatidylinositol N-acetylglucosaminyltransferase activity (5)
Aspect: molecular function
Evidence codes: IBA biological aspect of ancestor; IDA direct assay

Genes annotated directly (1):
- GNT1 (glucose N-acetyltransferase): enables, IDA PMID:12651885; IBA

Further genes annotated to more specific terms (10):
- CHS2 (chitin synthase CHS2)
- GPI15 (phosphatidylinositol N-acetylglucosaminyltransferase GPI15)
- ALG13 (N-acetylglucosaminyldiphosphodolichol N-acetylglucosaminyltransferase catalytic subunit ALG13)
- CHS3 (chitin synthase CHS3)
- GPI1 (phosphatidylinositol N-acetylglucosaminyltransferase)
- ALG14 (N-acetylglucosaminyldiphosphodolichol N-acetylglucosaminyltransferase anchoring subunit ALG14)
- GPI2 (phosphatidylinositol N-acetylglucosaminyltransferase)
- GPI19 (phosphatidylinositol N-acetylglucosaminyltransferase GPI19)
- SPT14 (phosphatidylinositol N-acetylglucosaminyltransferase SPT14)
- CHS1 (chitin synthase CHS1)
